# execution phase of necroptosis

Organism: Mus musculus
Source: Gene Ontology annotations
Aspect: biological process
Evidence codes: IDA direct assay; IEA electronic annotation; IMP mutant phenotype; ISO sequence orthology

A stage of the necroptotic process that starts after a necroptotic signal has been relayed to the execution machinery. Key steps of the execution phase are swelling of organelles, minor ultrastructural modifications of the nucleus (specifically, dilatation of the nuclear membrane and condensation of chromatin into small, irregular, circumscribed patches) and increased cell volume (oncosis), culminating in the disruption of the plasma membrane and subsequent loss of intracellular contents. The execution phase ends when the cell has died.

Genes annotated directly (3):
- Ripk3 (receptor-interacting serine-threonine kinase 3): acts upstream of or within, ISO | involved in, IMP PMID:27746097; IMP PMID:27917412
- Mlkl (mixed lineage kinase domain-like): involved in, IMP PMID:27321907; IDA PMID:32200799; IDA PMID:32296175; IEA; 1 more
- Zbp1 (Z-DNA binding protein 1): acts upstream of or within, ISO

Identifier: GO:0097528
Synonyms: execution phase of necroptotic process; necroptotic execution phase
Parent terms: is a cellular process; part of necroptotic process
